Organism: Bos taurus
Source: Gene Ontology annotations
Aspect: biological process
Evidence codes: IEA electronic annotation

Genes annotated directly (1):
- GSN (gelsolin): involved in, IEA

GO term: regulation of plasma membrane raft polarization
Any process that modulates the frequency, rate or extent of plasma membrane raft polarization.
Identifier: GO:1903906
Parent terms: is a regulation of cellular localization; is a regulation of plasma membrane organization
Regulates: regulates plasma membrane raft polarization
